Organism: Bos taurus
Source: Gene Ontology annotations
Aspect: biological process
Evidence codes: IBA biological aspect of ancestor; IEA electronic annotation; ISS sequence or structural similarity

Genes annotated directly (2):
- E2F8 (E2F transcription factor 8): involved in, ISS
- E2F7 (E2F transcription factor 7): involved in, ISS

Genes annotated directly: involved in, IEA (5):
ADAM19, BIRC6, CUL7, LEP, NODAL

Genes annotated directly: involved in, IBA (4):
- LOC100299732 (testis-expressed protein 19.2)
- PHLDA2 (pleckstrin homology like domain family A member 2)
- RTL1 (retrotransposon Gag like 1)
- UTS2R (urotensin 2 receptor)

Further genes annotated to more specific terms (17):
BMP7, CYP27B1, DCAF13, GCM1, GGNBP2, GHRL, HAND1, HES1, IGF2, PARP1, PARP2, PKD1, PLK4, PTN, TFEB, TMED2, TPPP3

GO term: placenta development
The process whose specific outcome is the progression of the placenta over time, from its formation to the mature structure. The placenta is an organ of metabolic interchange between fetus and mother, partly of embryonic origin and partly of maternal origin.
Identifier: GO:0001890
Synonyms: placental development; placentation
Parent terms: is a animal organ development
Child terms with annotated genes: embryonic placenta development (12); maternal placenta development (8); placenta blood vessel development (3)
